Organism: Aspergillus nidulans FGSC A4
Source: Gene Ontology annotations
Aspect: cellular component
Evidence codes: IBA biological aspect of ancestor

Genes annotated directly (1):
- ANIA_03644 (E2 ubiquitin-conjugating protein MMS2): part of, IBA

Further genes annotated to more specific terms (3):
- uvsJ
- ANIA_08258 (E2 ubiquitin-conjugating protein UBC7)
- ANIA_06574 (E3 ubiquitin-protein ligase BRE1)

GO term: ubiquitin conjugating enzyme complex
Any complex that possesses ubiquitin conjugating enzyme activity.
Identifier: GO:0031371
Parent terms: is a intracellular protein-containing complex; is a transferase complex
Child terms with annotated genes: HULC complex (2); CUE1-UBC7 ubiquitin-conjugating enzyme complex (1)
